Set: NCIH1155 LUNG
Species: Homo sapiens
Database: Enrichr library Cancer Cell Line Encyclopedia
Set type: genes highly expressed in a cancer cell line relative to other lines
Resource: https://portals.broadinstitute.org/ccle/home

Genes (186):
SEPTIN3, ACTL6B, ADCYAP1, AKAP5, ALPK3, AP3B2, ARPP21, BARX1, BMP5, BSN, BTN1A1, C1QA, CABP7, CALB1, CAMK2B, CAMK2N2, CAMTA1, CBLN1, CCDC181, CCP110, CD1D, CDK5R1, CDK5R2, CFAP36, CHN2,
CHRNA3, CHRNB4, CLXN, CPA1, CRHR2, CRIP3, CRYBA2, CSRNP3, DAND5, DCAF12L2, DDX25, DLK1, DLL1, DNAL1, DYDC2, EBF3, ELAVL2, ELAVL3, ENY2, EPHA5, ESRRG, FBLL1, FBXL21P, FGF12, FGL1,
FNDC5, FOXR2, FOXRED2, FRRS1L, FSTL5, GABBR2, GABRG3, GAP43, GDAP1L1, GIP, GNL1, GPM6A, GPR12, GPRIN3, GRIA2, GRIA4, HMX2, HOTAIR, HPCA, HYAL4, INSM1, INSYN1, KCNB2, KIF26B, KLHL35,
KLHL4, KRABD1, LBX1-AS1, LINC00261, LOC100505875, LOC100506289, LOC100506530, LOC100506661, LOC100506994, LOC100507043, LOC100507194, LOC100507353, LOC157627, LOC339400, MAGEA10, MAP7D2, MAPK8IP2, MAPRE3, MEIOC, MEOX2, MIR503HG, MMP16, MRAP2, MTCL3, MTMR7,
MTUS2, NALF2, NAPB, NEFH, NEFL, NEUROD1, NEUROD2, NEUROD4, NEXMIF, NPTX1, NPTX2, NRXN2, NUDT10, NXT2, OLA1, OLFM3, PAGE1, PCDH8, PCSK1, PDE10A, PGF, PHF14, PHF21B, PHYHIPL, PIN4,
PON1, POU4F2, PRL, PRPH, PRR14L, RAB39A, RAB9B, RIPPLY2, RIPPLY3, ROR2, RP1-177G6.2, RPRM, RUNDC3A, RUNDC3B, SCG3, SCN3B, SCN4B, SHE, SHF, SHISAL2A, SILC1, SLC18A3, SLC25A14, SLC25A17, SLC35E4,
SMC1A, SNAP25, SNCB, SOWAHA, ST8SIA3, STX1A, STXBP5L, SULT4A1, SVOP, SYN1, SYNDIG1, SYNGR4, SYP, TAGLN3, TAS1R1, TCAM1P, TCEAL2, TCF24, TENM1, TLX1, TMEM132C, TMEM198, TMEM74, TMOD2, TNFRSF19,
TP53I11, TPO, TPPP, TRIM9, UNC13A, UNC80, WNK3, XK, ZBTB8B, ZCCHC12, ZNF620
